# decreased fibroblast proliferation

Organism: Mus musculus (genes given as human orthologs)
Source: Harmonizome dataset MPO Gene-Phenotype Associations
Set type: phenotype
Association: gene-phenotype associations from phenotyping studies of knockout mice
Measurement: association by various assays depending on phenotype

reduction in the expansion rate of a fibroblast cell population by cell division (Mammalian Phenotype Ontology, MP_0011704)

Genes (83):
ARHGAP1, ATM, BRCA1, BRCA2, BUB1, CBX2, CD44, CDK7, CIRBP, CRIPTO, CTC1, DDX17, DNM1L, DPH1, DSG2, EP300, FN1, FNDC3B, FNTB, GABPA, GLRX3, HAT1, HDGFL2, HSPB1, HUS1,
INCA1, ITGB1, JUN, JUND, KAT2A, KMT2A, LIG1, LIG4, LMNA, LZTS1, MAP3K7, MAPK3, MASTL, MCM4, MCM8, MCM9, MED1, MED31, MIF, MIS18A, MYC, NBN, NCOA6, NPM1, PATZ1,
PDGFRB, PGGT1B, PHC2, PIK3CB, POLB, PPP1R13L, PPP5C, PRMT6, PSME3, PTGES3, PTK2, RAF1, RBM3, RECQL, RHEB, RNF8, RPL29, SERTAD2, SIRT2, SKIL, SLC7A11, SMARCAL1, SP2, STAG1, STIP1,
TADA3, TLN2, TOP1MT, TXNRD1, TXNRD2, UIMC1, WASL, YBX1

Link: http://www.informatics.jax.org/searches/Phat.cgi?id=MP:0011704
